Relations of Homo sapiens LCE5A in MSigDB transcription factor motif sets, through Pathway Commons

LCE5A has its expression controlled by MAZ; MYOD1; TCF3; ZEB1.